# Synaptic signaling pathways associated with autism spectrum disorder

Organism: Homo sapiens
Source: miEAA, miRPathDB WikiPathways mature

microRNAs (57):
hsa-miR-193a-3p, hsa-miR-184, hsa-miR-125b-5p, hsa-miR-206, hsa-miR-154-3p, hsa-miR-29b-3p, hsa-miR-19a-3p, hsa-miR-299-3p, hsa-miR-152-3p, hsa-miR-889-5p, hsa-miR-155-5p, hsa-miR-550a-3p, hsa-miR-196b-5p, hsa-miR-7-5p, hsa-miR-4689, hsa-miR-4743-5p, hsa-miR-143-3p, hsa-miR-4643, hsa-miR-29a-3p, hsa-miR-4638-3p, hsa-miR-10b-5p, hsa-miR-4253, hsa-miR-9-3p, hsa-miR-224-5p, hsa-miR-126-3p,
hsa-miR-1268b, hsa-miR-1268a, hsa-miR-7114-5p, hsa-miR-376a-5p, hsa-miR-455-5p, hsa-miR-22-3p, hsa-miR-708-5p, hsa-miR-487a-3p, hsa-miR-6862-5p, hsa-miR-26a-1-3p, hsa-miR-216b-5p, hsa-miR-451a, hsa-miR-425-5p, hsa-miR-1-5p, hsa-miR-1298-5p, hsa-miR-145-3p, hsa-miR-199a-5p, hsa-miR-744-5p, hsa-miR-422a, hsa-miR-497-5p, hsa-miR-193a-5p, hsa-miR-182-5p, hsa-miR-494-3p, hsa-miR-543, hsa-miR-27a-3p,
hsa-miR-29c-3p, hsa-miR-6074, hsa-miR-200c-3p, hsa-miR-486-5p, hsa-miR-101-3p, hsa-miR-3914, hsa-miR-585-3p
